Organism: Drosophila melanogaster
Source: Alliance of Genome Resources disease annotations
Evidence codes: IEA electronic annotation

Associated genes (1):
- RnrL (Ribonucleoside diphosphate reductase large subunit): implicated via orthology, IEA based on RRM1 (Hsa)

Disease: autosomal recessive progressive external ophthalmoplegia with mitochondrial DNA deletions 6
A chronic progressive external ophthalmoplegia characterized by ptosis and ophthalmoplegia as well as other clinical manifestations and multiple mtDNA deletions in muscle that has material basis in homozygous mutation in the RRM1 gene on chromosome 11p15.
Identifier: DOID:0070759
Synonyms: PEOB6; RRM1-related disorder
Parent terms: is a Progressive External Ophthalmoplegia with Mitochondrial DNA Deletions, Autosomal Recessive
